Transcription factor: ZBTB21 (zinc finger and BTB domain containing 21)
Species: Homo sapiens
Database: ChEA3 tissue library, adipose
Content: genes co-expressed with the factor in samples of this tissue

Co-expressed genes (300):
AFF4, EXOC8, ARL5B, RLIM, BACH1, CAMSAP2, TASOR2, TAF2, FNDC3A, CHD1, ADAM17, FEM1C, USP38, SOCS4, SPTY2D1, SRFBP1, ATP13A3, PTBP3, NUFIP2, N4BP2, DDX21, SLC4A7, ZDBF2, RBM12, PPP1R15B,
CCNT1, HEATR1, TP53BP2, PHF20L1, RANBP2, OTULIN, NUP58, G3BP1, CDC27, RAPGEF6, ZNF800, TGS1, ZBTB11, ZZZ3, ZBTB24, HYCC1, PGAP1, TAF4B, CDK17, MIB1, ZC3H12C, TEX10, ADNP2, ZNF644, OTUD4,
SEC24A, NOC3L, RLF, ICE1, BLTP3B, TUT7, SEC23IP, UTP20, TRIP12, ZBTB38, RNMT, PHF20, ATP11C, DIS3, DPY19L3, XPO4, AP4E1, PRKD3, PANX1, UTP25, TATDN2P2, ZBTB43, LEMD3, CHSY1, LTN1,
WASHC4, SLC26A2, KLHL28, ZNF484, SKIL, PSME4, NAA25, TOGARAM1, NAA15, TP53BP1, MED13, AP1G1, TPP2, CLOCK, CCNJ, MFAP3, NUP153, ZNF81, ANKIB1, GTF3C4, JMY, LIN54, MSH6, DHX36, DIP2B,
RAB3GAP2, NPAT, UBR1, PUM3, FBXO30, PPP2R3A, PPAT, IL1RAP, RBAK, AVL9, UTP15, ERCC6L2, SPAG9, FKTN, SDE2, SETX, FBXO34, LRRC58, ZNF451, CEBPZ, JMJD1C, CHM, ZNF614, LARP1B, MAPK6,
POGK, PTAR1, MAN2A1, UBE3A, PDS5A, BCLAF1, QTRT2, HOMER1, ZBTB41, RIF1, NEK1, TCP11L1, UTP23, ARFGEF2, PLEKHA8, IPO7, PRPF40A, ELL2, SMARCA5, UBR5, DCAF13, SCLT1, XPR1, SPICE1, DOCK10,
NAMPT, PPRC1, MYC, ZNF597, ACAP2, ZNF841, UBA6, DNAJC3, DYRK3, USP45, SBNO1, SUCO, BRWD3, TRPM7, IPMK, AREL1, PPIP5K2, MDN1, BRAF, EDEM3, CAND1, ATF6, PIK3C2A, LIG3, KLHL15,
SINHCAF, SENP1, MTAP, ITCH, IBTK, DNAJC13, VPS13A, B3GALNT2, HAUS6, SMARCAD1, CEP83, ZNF197, SOCS6, MAK16, KDM4C, USO1, SLC19A2, CLTC, GNL2, ROBO1, CBLB, ZBED4, USP46, QSER1, DHX8,
CHML, TOPORS, EFR3A, NFYA, USP32, WRN, FNDC3B, LONRF3, ZNF654, USP37, SLF1, TMEM33, CDK6, BBX, MED17, GNAI3, PHACTR2, SKIC3, CEP290, RC3H2, BDP1, ARHGAP5, JARID2, KDM5A, PDE12,
STAM2, SLC2A3, TRAPPC10, ZBED6, HECTD1, ZNF699, ATAD2B, TTC21B, BAZ1A, APPL1, RNF111, ZNF460, G3BP2, MCL1, GNL3L, ZNF805, NOLC1, ATG2B, ANKRD28, MTR, MAP3K2, SRPK2, LARP4, AP3B1, OSBPL8,
FOSL2, SERTAD2, USP47, NF1, NAA50, XRN1, EDEM1, TMEM67, ZNF516, POLR3D, ABL2, POLR3A, SMC5, DHX15, PRKCE, KIAA1586, BTAF1, PRDM5, EML4, PHTF1, PIBF1, AMD1, GEN1, PURB, ARL13B,
PAQR3, RASSF8, GTPBP4, DNAJC24, METTL15, MINDY2, DENND1B, KIAA0586, UGGT2, SMCR8, SGTB, TMPPE, DMXL1, ZFYVE16, PRDM10, SPAST, FBXO28, XIAP, TRAPPC11, MOB1B, FRS2, ANKRD13C, CCDC138, GZF1, RBBP8
